Wnt Signaling Pathway Mus musculus WP403
Mus musculus, Enrichr library WikiPathways 2016

Set type: genes taking part in a curated pathway
Resource: http://www.wikipathways.org/index.php/Download_Pathways

Genes (58):
Rac1, Fzd5, Prkcb, Wnt1, Ccnd2, Mapk9, Wnt10b, Prkch, Fzd8, Ppp2r5e, Ldlr, Fosl1, Prkce, Prkcg, Wnt7a, Fzd6, Fzd2, Rhoa, Wnt10a, Dvl1, Wnt6, Fzd3, Prkcq, Pafah1b1, Mapk10,
Apc, Jun, Myc, Prkci, Ccnd3, Prkd1, Ctnnb1, Fzd10, Prkca, Wnt16, Wnt2, Wnt11, Csnk1e, Sfrp4, Dvl3, Wnt4, Wnt2b, Prkcd, Fzd1, Wnt3a, Axin1, Dvl2, Fbxw2, Wnt5a, Wnt5b,
Ccnd1, Fzd9, Fzd7, Gsk3b, Wnt7b, Wnt3, Prkcz, Plau
